# Vascular Malformations

Organism: Homo sapiens
Source: Rat Genome Database disease ontology annotations
Evidence codes: EXP inferred from experiment; IAGP association of genotype and phenotype; IEP expression pattern; ISO sequence orthology

A spectrum of congenital, inherited, or acquired abnormalities in BLOOD VESSELS that can adversely affect the normal blood flow in ARTERIES or VEINS. Most are congenital defects such as abnormal communications between blood vessels (fistula), shunting of arterial blood directly into veins bypassing the CAPILLARIES (arteriovenous malformations), formation of large dilated blood blood-filled vessels (cavernous angioma), and swollen capillaries (capillary telangiectases). In rare cases, vascular malformations can result from trauma or diseases.

Genes annotated directly (12):
- AGT (angiotensinogen): IEP PMID:21955427; IEP PMID:24219762
- BRAF (B-Raf proto-oncogene, serine/threonine kinase): IAGP from ClinVar; IAGP from ClinVar PMID:14681681
- DLL4 (delta like canonical Notch ligand 4): IEP PMID:21955427; IEP PMID:24219762
- IDH2 (isocitrate dehydrogenase (NADP(+)) 2): IAGP from ClinVar
- KRAS (KRas proto-oncogene, GTPase): IAGP from ClinVar PMID:15696205; IAGP from ClinVar PMID:20147967; IAGP from ClinVar PMID:25741868; 1 more
- MAP2K1 (mitogen-activated protein kinase kinase 1): IAGP from ClinVar PMID:25741868
- NOTCH1 (notch receptor 1): IEP PMID:21955427; IEP PMID:24219762
- NRAS (NRAS proto-oncogene, GTPase): IAGP from ClinVar PMID:12727991
- PIK3CA (phosphatidylinositol-4,5-bisphosphate 3-kinase catalytic subunit alpha): IAGP from ClinVar PMID:15647370; IAGP from ClinVar PMID:25292196; ISO PMID:25958091
- PIK3R1 (phosphoinositide-3-kinase regulatory subunit 1): IAGP from ClinVar PMID:25741868; IAGP from ClinVar PMID:27993330; IAGP from ClinVar PMID:39434542
- TEK (TEK receptor tyrosine kinase): IAGP from ClinVar PMID:19079259; IAGP from ClinVar PMID:25741868; IAGP from ClinVar PMID:39434542
- YES1 (YES proto-oncogene 1, Src family tyrosine kinase): EXP from CTD PMID:24478334

Further genes annotated to more specific terms (132):
ACE, ACKR1, ACVRL1, ADGRV1, AHR, AL162586.1, ALOXE3, ANGPT2, ANKRD1, ARHGAP5, ARRB1, ARRB2, BCLAF1, BMP2, BRCA1, CACNA1H, CAND2, CBFB, CCDC40, CCM2, CCNH, CDC27, CDC42, CDH2, CELSR1,
CFAP300, CFAP46, CFAP53, CHD7, CIAO3, CNN2, CNOT1, COL1A1, COL4A1, CREBBP, CTBP2, CUL9, CYP2E1, DDX3X, DES, DNAAF1, DNAH5, DYRK1A, EFEMP2, EGFR, ELMO2, EMILIN1, ENG, EPHB4, FGB,
FGF2, FLT1, FRG1, GART, GATA4, GDF2, GGCX, GJA4, GLI2, GLMN, GNA11, GNA14, GNAQ, HLA-DRB1, IFT88, IL17RD, IL6, KAT6A, KAT6B, KCNT1, KDR, KMT2D, KRIT1, LEMD3, LZTR1,
MAP2, MAP3K3, MAP4K4, MIR10A, MIR193A, MIR210, MIR214, MIR34A, MIR486-1, MMP2, MMP9, MPDZ, MT-ND5, MUS81, MYRF, NFIX, NLRP3, NODAL, NOS3, NOTCH2, NOTCH3, NOTCH4, NUP153, ODAD4, PABPC1,
PDCD10, PDGFRA, PIK3C2G, PITPNM3, PKD1L1, PON1, PREX2, PSEN1, PTEN, PTGIS, PTPN11, RASA1, RBP4, SARS1, SETD5, SLC2A10, SMAD2, SMAD4, SRCAP, STAMBP, TCF20, TGFB1, TIMP4, TMEM67, TNF,
TPM1, TTC7A, USP9X, UTP20, VEGFA, WNT4, ZFYVE16

Identifier: DOID:9003191
Synonyms: Vascular Malformation
Parent terms: is a Cardiovascular Abnormalities
Child terms with annotated genes: arterial tortuosity syndrome (5); CLOVES syndrome (3); familial multiple nevi flammei (4); retinal arterial tortuosity (2); arteriovenous malformation (58); hereditary hemorrhagic telangiectasia (10); scimitar syndrome (7); Central Nervous System Vascular Malformations (36); Microcephaly-Capillary Malformation Syndrome (1); Vascular Fistula (15); Pulmonary Atresia (25); Primary Intraosseous Vascular Malformation (1); Single Umbilical Artery (22); Patent Ductus Venosus (2)
